Organism: Homo sapiens
Source: miEAA, miRTarBase mature

microRNAs (44):
hsa-miR-1321 hsa-miR-185-5p hsa-miR-302b-5p hsa-miR-302d-5p hsa-miR-3065-3p hsa-miR-3125 hsa-miR-3150b-3p hsa-miR-3175 hsa-miR-3187-3p hsa-miR-3202 hsa-miR-3914 hsa-miR-3916 hsa-miR-3928-3p hsa-miR-4306 hsa-miR-4435 hsa-miR-4476 hsa-miR-4640-3p hsa-miR-4644 hsa-miR-4667-3p hsa-miR-4701-5p hsa-miR-4716-3p hsa-miR-4723-5p hsa-miR-4739 hsa-miR-4756-5p hsa-miR-4764-3p
hsa-miR-4784 hsa-miR-548s hsa-miR-5698 hsa-miR-588 hsa-miR-618 hsa-miR-6731-5p hsa-miR-6758-5p hsa-miR-6794-5p hsa-miR-6856-5p hsa-miR-6859-5p hsa-miR-6870-5p hsa-miR-6871-3p hsa-miR-6876-5p hsa-miR-6887-3p hsa-miR-7106-5p hsa-miR-7111-5p hsa-miR-7515 hsa-miR-765 hsa-miR-8085

microRNA set: SLC26A9
